Compound: simazine
Species: Homo sapiens
Database: DSigDB
Evidence: text mining of abstracts

Genes named with it (4):
- NHS (NHS actin remodeling regulator): PMID 20579116, 23802399, 23906125, 21731818, 23131999
- PALLD (palladin, cytoskeletal associated protein): PMID 23692851, 21177032, 20799287, 24370859, 24370860
- INS (insulin): PMID 21095893, 24001427, 24282518, 23530509, 24297258
- RPL22 (ribosomal protein L22): PMID 24730600, 25019550, 24377358, 25045959, 23148798
